Endometriosis
Homo sapiens, Harmonizome dataset DISEASES Experimental Gene-Disease Association Evidence Scores 2025

The growth of functional endometrial tissue in anatomic sites outside the uterine body. It most often occurs in the pelvic organs. (Experimental Factor Ontology, EFO_0001065)

Set type: disease
Association: gene-disease associations by integrating evidence from experimental studies
Measurement: genetic association by data aggregation from genome-wide association and other genetic association studies

Genes (273):
WNT4, CDC42, GREB1, FSHB, AAGAB, SMAD3, CELA3A, IQCH, LPIN1, NTSR2, HNF1B, CELA3B, DDX52, DMRTA1, SYNE1, ESR1, ID4, MLLT10, CCDC170, RMND1, DCPH1, SKIDA1, KDR, MPPED2, ARL14EP,
HDDC2, HEY2, NCOA7, GLDN, CYP19A1, VEZT, MST1, RNF123, APEH, BSN, FGD6, NCR3, TNF, MICB, LTB, ATP6V1G2, LTA, DDX39B, NFKBIL1, LST1, MCCD1, DAG1, DENND1B, E2F6, C3orf62,
CDKN2B, CRB1, BUB1B, EIF2AK4, BMF, SRP14, PTPRO, RERG, MFHAS1, CLDN23, CDKN2A, RUNX1, HOXA1, HOXA7, HOXA13, HOXA5, HOXA6, HOXA4, HOXA10, HOXA3, HOXA11, HOXA9, HOXA2, EVX1, GDAP1,
JPH1, SLC67A2, SLC9A2, SLC9A4, TMEM182, TYR, ATXN2, SH2B3, PHETA1, CUX2, GRM5, USP19, QRICH1, KLHDC8B, CCDC71, QARS1, LAMB2, AMIGO3, UBA7, GMPPB, IP6K1, CAMKV, INKA1, TRAIP, CDHR4,
DNM3, COP1, IGF1R, PGPEP1L, RARB, CEP112, AXIN2, XKR6, GNRH1, RHOA, KCTD9, DOCK5, CDCA2, USP4, BHLHE41, SSPN, ITPR2, NUP42, MALSU1, GPNMB, IGF2BP3, KLHL7, NOX4, SNX11, SKAP1,
KCNA4, NEGR1, CXXC4, ASXL1, NOL4L, HOXC12, HOXC9, HOXC6, HOXC11, HOXC13, HOXC8, HOXC5, HOXC4, HOXC10, RABGAP1L, ATIC, FN1, OR10Q1, OR1S1, OR1S2, OR9I1, OR9Q2, OR9Q1, WT1, EIF3M,
TNKS, BLK, C1QL1, KIF18B, GFAP, FAM187A, GJC1, HIGD1B, NMT1, ITGB8, EFTUD2, ICA1L, FAM117B, AKT1, ADSS1, SIVA1, ZBTB42, CEP170B, INF2, FBXL5, C1QTNF7, CC2D2A, CHN2, CPVL, SAR1B,
DLEU7, VPS13B, CBX1, IGF1, JADE2, DNAJC1, SOX4, LIPJ, RNLS, ZBTB12, DXO, HSPA1A, HSPA1B, WHR1, C2, CFB, EHMT2, NELFE, NEU1, C4A, C4B, SLC44A4, AFF3, REV1, MTMR9,
FAM167A, SLC35G5, EVI2A, EVI2B, OMG, RAB11FIP4, NF1, LPP, HMGB4, CSMD2, ZSCAN20, HNF1A, MKRN1, CEMIP, DENND2A, OR2Z1, RAB19, MYO1F, ADAMTS10, SMYD2, C12orf43, SLC37A3, ABHD17C, PTPN14, ACTL9,
OASL, PINX1, FAF1, RHOJ, KCNH5, NGF, SPECC1, CD109, NT5DC4, IL1B, CKAP2L, IL1A, LHX9, C1orf53, CLIC4, RUNX3, TBX3, PRAG1, ETAA1, PTEN, RSPO1, GNL2, SNIP1, MEAF6, DNALI1,
CDCA8, NR2F2, C6orf118, GATA4, ADGRG6, HIVEP2, LRRC32, TSKU, PAPOLG, TCTA, AMT, NICN1, GRIK3, PTMA, PDE6D, COPS7B, MRPS14, TNN, CACYBP, CCDC181, SLC19A2, F5, SELP
